microRNA set: parathyroid hormone receptor activity (GO:0004991)
Species: Homo sapiens
Database: miEAA, GO Annotations indirect mature

microRNAs (2):
hsa-miR-124-3p, hsa-miR-125b-5p
